Organism: Canis lupus familiaris
Source: Gene Ontology annotations
Aspect: biological process
Evidence codes: IEA electronic annotation

Genes annotated directly (1):
- AKAP8 (A-kinase anchoring protein 8): involved in, IEA

Further genes annotated to more specific terms (26):
- FBXL15 (F-box and leucine rich repeat protein 15)
- NEK2 (NIMA related kinase 2)
- FBXL7 (F-box and leucine rich repeat protein 7)
- CCNY (cyclin Y)
- NDC80 (NDC80 kinetochore complex component)
- MASTL (microtubule associated serine/threonine kinase like)
- BIRC5 (baculoviral IAP repeat containing 5)
- TPD52L1 (TPD52 like 1)
- CDK2 (cyclin dependent kinase 2)
- ABCB1 (ATP binding cassette subfamily B member 1)
- CDC25A
- CDK3 (cyclin dependent kinase 3)
- A0A8I3N1C2
- NES (nestin)
- CCNA2 (cyclin A2)
- FOXM1 (forkhead box M1)
- CHEK2 (checkpoint kinase 2)
- PLK1 (polo like kinase 1)
- KDM8 (lysine demethylase 8)
- CDK4 (cyclin dependent kinase 4)
- LATS1 (large tumor suppressor kinase 1)
- CDC25B
- CDK1 (cyclin dependent kinase 1)
- CDC25C
- CDK6 (cyclin dependent kinase 6)
- BRSK1 (BR serine/threonine kinase 1)

GO term: cell cycle G2/M phase transition
The cell cycle process by which a cell in G2 phase commits to M phase.
Identifier: GO:0044839
Parent terms: is a cell cycle phase transition
Child terms with annotated genes: G2/M transition of mitotic cell cycle (25); G2/MI transition of meiotic cell cycle (1)
